# establishment of skin barrier

Organism: Homo sapiens
Source: Gene Ontology annotations
Aspect: biological process
Evidence codes: IBA biological aspect of ancestor; IDA direct assay; IEA electronic annotation; IEP expression pattern; IMP mutant phenotype; ISS sequence or structural similarity

Establishment of the epithelial barrier, the functional barrier in the skin that limits its permeability.

Genes annotated directly (10):
- HRNR (hornerin): involved in, IEP PMID:23403047; IBA
- FA2H (fatty acid 2-hydroxylase): involved in, IMP PMID:17355976
- CYSRT1 (cysteine rich tail 1): involved in, IDA PMID:36804407
- CLDN1 (claudin 1): involved in, IMP PMID:23407391; IEA
- ABCA12 (ATP binding cassette subfamily A member 12): involved in, ISS
- FLG (filaggrin): involved in, IEP (part of stratum granulosum of epidermis) PMID:23403047; IBA
- CLDN4 (claudin 4): involved in, IMP PMID:23407391
- LSR (lipolysis stimulated lipoprotein receptor): involved in, ISS
- FLG2 (filaggrin 2): involved in, IEP PMID:23403047; IBA
- DSG1 (desmoglein 1): involved in, ISS

Genes annotated directly: involved in, IEA (7):
- ELOVL1 (ELOVL fatty acid elongase 1)
- GBA1 (glucosylceramidase beta 1)
- GRHL3 (grainyhead like transcription factor 3)
- HDAC3 (histone deacetylase 3)
- KLF4 (KLF transcription factor 4)
- NFKBIZ (NFKB inhibitor zeta)
- PLEC (plectin)

Genes annotated directly: involved in, ISS; IEA (11):
SFN, ALOXE3, KDF1, ALOX12, IL18, UGCG, TP63, TMEM79, DSC1, KRT16, ALOX12B

Identifier: GO:0061436
Parent terms: is a skin epidermis development
